Disease: aortic aneurysm
Species: Xenopus tropicalis
Database: Alliance of Genome Resources disease annotations
Description: An aortic disease that is characterized by an enlargement (dilation) of the aorta to greater than 1.5 times normal size.
Identifier: DOID:3627
Synonyms: Aortic Aneurysms; AORTIC DILATATION
Parent terms: is a aortic disease; is a Aneurysm
Child terms with annotated genes: Loeys-Dietz syndrome (7); thoracic aortic aneurysm (34); abdominal aortic aneurysm (91)
Evidence codes: IEA electronic annotation

Associated genes (11):
- serpine1 (serpin peptidase inhibitor, clade E (nexin, plasminogen activator inhibitor type 1), member 1): implicated via orthology, IEA based on Serpine1 (Rno)
- aoc2 (amine oxidase, copper containing 2): implicated via orthology, IEA based on Aoc3 (Rno)
- eln1 (tropoelastin 1): implicated via orthology, IEA based on ELN (Hsa)
- efemp2 (EGF containing fibulin extracellular matrix protein 2): implicated via orthology, IEA based on EFEMP2 (Hsa), Efemp2 (Mmu)
- atp7a (ATPase copper transporting alpha): implicated via orthology, IEA based on Atp7a (Mmu)
- fbn1 (fibrillin 1): implicated via orthology, IEA based on FBN1 (Hsa)
- ptger4 (prostaglandin E receptor 4): marker via orthology, IEA based on PTGER4 (Hsa)
- edn2 (endothelin 2): marker via orthology, IEA based on EDN2 (Hsa)
- klf15 (KLF transcription factor 15): implicated via orthology, IEA based on Klf15 (Mmu)
- hdac4 (histone deacetylase 4): marker via orthology, IEA based on HDAC4 (Hsa)
- aoc3 (amine oxidase, copper containing 3): implicated via orthology, IEA based on Aoc3 (Rno)

Further genes annotated to more specific terms (118):
- ace (angiotensin I converting enzyme)
- acta1 (actin, alpha 1, skeletal muscle)
- acta2 (actin alpha 2, smooth muscle)
- acta4 (actin alpha 4)
- actb (actin, beta)
- actc1 (actin, alpha, cardiac muscle 1)
- actg1 (actin gamma 1)
- adam10 (ADAM metallopeptidase domain 10)
- adam17 (ADAM metallopeptidase domain 17)
- adm (adrenomedullin)
- ahcy (adenosylhomocysteinase)
- apcs.2 (amyloid P component, serum, gene 2)
- apcs.3 (amyloid P component, serum gene 1)
- apoe (apolipoprotein E)
- casp3.2 (caspase 3, gene 2)
- col1a1 (collagen, type I, alpha 1)
- col6a3 (collagen type VI alpha 3 chain)
- crp.1 (C-reactive protein, pentraxin-related, gene 1)
- crp.2 (C-reactive protein, pentraxin-related, gene 2)
- cxcl10 (C-X-C motif chemokine ligand 10)
- cxcl9 (C-X-C motif chemokine ligand 9)
- cxcr3.2 (C-X-C motif chemokine receptor 3 gene 2)
- dab2ip (DAB2 interacting protein)
- ehf (ETS homologous factor)
- ezh2 (enhancer of zeste 2 polycomb repressive complex 2 subunit)
- faslg (Fas ligand)
- flna (filamin A)
- folh1 (folate hydrolase (prostate-specific membrane antigen) 1)
- fto (FTO alpha-ketoglutarate dependent dioxygenase)
- hmox1 (heme oxygenase 1)
- ifng (interferon gamma)
- il10 (interleukin 10)
- il1b (interleukin 1 beta)
- inmt (indolethylamine N-methyltransferase)
- itgad (integrin subunit alpha D)
- itgav (integrin subunit alpha V)
- kng1 (kininogen 1)
- LOC100485680 (nicotinamide N-methyltransferase)
- LOC100485824 (indolethylamine N-methyltransferase)
- LOC100485981 (nicotinamide N-methyltransferase)
- LOC100489735 (matrix metalloproteinase-18)
- LOC100491049 (nicotinamide N-methyltransferase)
- LOC100491214 (matrix metalloproteinase-18)
- LOC100491215 (indolethylamine N-methyltransferase)
- LOC100491286 (nicotinamide N-methyltransferase)
- LOC100491384 (nicotinamide N-methyltransferase)
- LOC100491547 (matrix metalloproteinase-18)
- LOC100491548 (indolethylamine N-methyltransferase)
- LOC100491890 (nicotinamide N-methyltransferase)
- LOC100492062 (nicotinamide N-methyltransferase)
- LOC100492223 (nicotinamide N-methyltransferase)
- LOC100492889 (nicotinamide N-methyltransferase)
- LOC100493051 (nicotinamide N-methyltransferase)
- LOC100496871 (nicotinamide N-methyltransferase)
- LOC100497161 (nicotinamide N-methyltransferase)
- LOC100497323 (nicotinamide N-methyltransferase)
- LOC100497639 (nicotinamide N-methyltransferase)
- LOC100497944 (nicotinamide N-methyltransferase-like)
- LOC101731924 (nicotinamide N-methyltransferase)
- LOC101733847 (nicotinamide N-methyltransferase)
- LOC101735031 (nicotinamide N-methyltransferase)
- LOC101735096 (integrin alpha-D)
- LOC105946938 (interleukin-1 beta-like)
- LOC108645503 (nicotinamide N-methyltransferase)
- LOC108645664 (nicotinamide N-methyltransferase)
- LOC116407803 (integrin alpha-M-like)
- LOC116412074 (nicotinamide N-methyltransferase-like)
- lox (lysyl oxidase)
- mapk8 (mitogen-activated protein kinase 8)
- mett (methyltransferase)
- mfap5 (microfibril associated protein 5)
- MGC75582 (MGC75582, possible similarity to act2)
- mhc2-daa (major histocompatibility complex, class II, DA alpha)
- mhc2-dab (major histocompatibility complex, class II, DA beta)
- mmp1 (matrix metallopeptidase 1)
- mmp13l (matrix metallopeptidase 13 (collagenase 3) like)
- mmp14 (matrix metallopeptidase 14)
- mmp2 (matrix metallopeptidase 2)
- mmp9.2 (matrix metallopeptidase 9 gene 2)
- mthfd1 (methylenetetrahydrofolate dehydrogenase (NADP+ dependent) 1, methenyltetrahydrofolate cyclohydrolase, formyltetrahydrofolate synthetase)
- mthfr (methylenetetrahydrofolate reductase (NAD(P)H))
- mtr (5-methyltetrahydrofolate-homocysteine methyltransferase)
- mtrr (5-methyltetrahydrofolate-homocysteine methyltransferase reductase)
- myh11 (myosin heavy chain 11)
- mylk (myosin light chain kinase)
- nnmt (nicotinamide N-methyltransferase)
- nos2 (nitric oxide synthase 2)
- ormdl1 (ORMDL sphingolipid biosynthesis regulator 1)
- ormdl2 (ORMDL sphingolipid biosynthesis regulator 2)
- p2ry12 (purinergic receptor P2Y, G-protein coupled, 12)
- pla2g7 (phospholipase A2 group VII)
- pnmt.2 (phenylethanolamine N-methyltransferase gene 2)
- pnmtl (phenylethanolamine N-methyltransferase like)
- pon2 (paraoxonase 2)
- postn (periostin, osteoblast specific factor)
- prkg1 (protein kinase cGMP-dependent 1)
- sell (selectin L)
- slc19a1 (solute carrier family 19 (folate transporter), member 1)
- smad2 (SMAD family member 2)
- smad3 (SMAD family member 3)
- sod2 (superoxide dismutase 2)
- sort1 (sortilin 1)
- tgfb2 (transforming growth factor beta 2)
- tgfbr1 (transforming growth factor beta receptor I)
- tgfbr2 (transforming growth factor beta receptor 2)
- thsd4 (thrombospondin type 1 domain containing 4)
- timp1 (TIMP metallopeptidase inhibitor 1)
- timp2 (TIMP metallopeptidase inhibitor 2)
- timp3 (TIMP metallopeptidase inhibitor 3)
- timp4 (TIMP metallopeptidase inhibitor 4)
- tyms (thymidylate synthetase)
- XB5771954 (provisional ortholog of nicotinamide N-methyltransferase)
- XB5814630 (provisional ortholog of indolethylamine N-methyltransferase)
- XB5821669 (provisional ortholog of nicotinamide N-methyltransferase)
- XB5846576 (provisional ortholog of nicotinamide N-methyltransferase)
- XB5846730 (provisional ortholog of nicotinamide N-methyltransferase)
- XB5873751 (uncharacterized XB5873751)
- XB5945007 (provisional ortholog of nicotinamide N-methyltransferase)
